# core mediator complex

Organism: Canis lupus familiaris
Source: Gene Ontology annotations
Aspect: cellular component
Evidence codes: IBA biological aspect of ancestor; IEA electronic annotation

A protein complex that interacts with the carboxy-terminal domain of the largest subunit of RNA polymerase II and plays an active role in transducing the signal from a transcription factor to the transcriptional machinery. The core mediator complex has a stimulatory effect on basal transcription, and contains most of the same subdomains as the larger form of mediator complex -- a head domain comprising proteins known in Saccharomyces as Srb2, -4, and -5, Med6, -8, and -11, and Rox3 proteins; a middle domain comprising Med1, -4, and -7, Nut1 and -2, Cse2, Rgr1, Soh1, and Srb7 proteins; and a tail consisting of Gal11p, Med2p, Pgd1p, and Sin4p -- but lacks the regulatory subcomplex comprising Ssn2, -3, and -8, and Srb8 proteins. Metazoan core mediator complexes have similar modular structures and include homologs of yeast Srb and Med proteins.

Genes annotated directly (2):
- MED6 (mediator complex subunit 6): part of, IBA
- MED15 (mediator complex subunit 15): part of, IBA

Genes annotated directly: part of, IEA (12):
- MED1 (mediator complex subunit 1)
- MED10 (mediator complex subunit 10)
- MED11 (mediator complex subunit 11)
- MED16 (mediator complex subunit 16)
- MED21 (mediator complex subunit 21)
- MED22 (mediator complex subunit 22)
- MED25 (mediator complex subunit 25)
- MED26 (mediator complex subunit 26)
- MED28 (mediator complex subunit 28)
- MED29 (mediator complex subunit 29)
- MED30 (mediator complex subunit 30)
- MED7 (mediator complex subunit 7)

Genes annotated directly: part of, IBA; IEA (8):
- MED17 (mediator complex subunit 17)
- MED18 (mediator complex subunit 18)
- MED9 (mediator complex subunit 9)
- MED14 (mediator complex subunit 14)
- MED31 (mediator complex subunit 31)
- MED4 (mediator complex subunit 4)
- MED8 (mediator complex subunit 8)
- MED20 (mediator complex subunit 20)

Identifier: GO:0070847
Synonyms: C mediator complex; S mediator complex
Parent terms: is a RNA polymerase II transcription regulator complex
